Organism: Homo sapiens
Source: Harmonizome dataset GO Biological Process Annotations 2015
Set type: biological process

Genes (19):
ARHGEF2, CDK5RAP2, CENPA, DYNLT1, EYA1, FGF10, GPSM2, HTT, INSC, NDC80, NDE1, NDEL1, NUMA1, PAFAH1B1, PAX6, SPDL1, SPRY1, SPRY2, ZW10

Gene set: establishment of mitotic spindle orientation
A cell cycle process that sets the alignment of mitotic spindle relative to other cellular structures. (Gene Ontology, GO_0000132)
Link: http://amigo.geneontology.org/amigo/term/GO:0000132
